Organism: Homo sapiens
Source: Enrichr library Rare Diseases AutoRIF ARCHS4 Predictions
Set type: genes associated with a disease
Resource: https://amp.pharm.mssm.edu/geneshot/

Genes (200):
ABCC1, ACIN1, ACTN4, ADCY6, ADGRF4, AKT1, ALS2CL, ANKRD52, APH1A, ARFGEF2, ARHGAP35, ARHGEF16, ARHGEF34P, ARHGEF35, ARHGEF5, ATP2A2, ATP8B1, B3GNT3, BAIAP2L1, BCAM, BCL9L, BICDL2, BLTP2, C1orf116, CANT1,
CAPN1, CBLC, CD2AP, CDC42BPB, CDC42BPG, CDH1, CDH3, CEP170B, CGN, CLCA2, CLCA4, CLDN3, CLDN4, CLDN7, CLUH, CNNM4, CNOT1, CNOT12, COL17A1, CPT1A, CTNNA1, CTNND1, CWH43, DIDO1, DNM2,
DSC2, DSG2, DSP, DVL3, EHF, EIF4G1, ELF3, ELMO3, EPCAM, EPN3, EPS8L2, ERBB3, ERGIC1, ESRP1, ESRP2, ESRRA, ESYT2, EVPL, F11R, FAM120A, FAM3D, FCGBP, FERMT1, FLNB, FUT3,
FXYD3, GAK, GALNT3, GANAB, GCN1, GIPC1, GJB3, GJB5, GNA11, GPR107, GRHL2, HDGF, HDLBP, HNRNPUL1, HUWE1, INF2, INPPL1, INTS1, IRF6, ITGB6, ITPR3, JUP, KDM2A, KDM5C, KIAA1217,
KIAA1671, KIF13A, KIF1C, KLF5, KRT19, KRT20, LAD1, LARP1, LIMA1, LLGL2, LRP5, LRRC59, LSR, MARK2, MISP, MLEC, MOGS, MST1R, MYH14, MYH9, MYO18A, MYO1C, MYO1D, MYO5B, MYOF,
NCOR2, NDST1, NECTIN1, NFE2L1, NHSL3, NOP9, NUMA1, P4HB, PCNX3, PERP, PHRF1, PIEZO1, PKD1P1, PKP3, PLCB3, PLEC, PLXNB2, POF1B, PROM2, PRPF8, PRR12, PRR15L, PRRC2A, PRSS22, PRSS8,
PTPRF, PTPRK, RAB25, RAD23B, RAI1, RP11-958N24.1, RRBP1, RREB1, S100A14, SACK1H, SCNN1A, SCRIB, SDC1, SEC16A, SEC61A1, SEMA3F, SERINC2, SERPINB5, SFN, SHROOM3, SIPA1L3, SLC39A7, SLC9A1, SLC9A2, SLC9A3,
SMARCD2, SMG5, SNX33, SP1, SPINT1, SRCAP, SRRM2, SSH3, ST14, SUPT6H, TACSTD2, TCF20, TINAGL1, TJP3, TM9SF3, TMEM54, TMEM63B, TNRC18, TNS4, TRIM29, TRRAP, UBR4, UPF1, VAV2, ZDHHC5

Gene set: Secretory breast carcinoma
